Organism: Mus musculus
Source: RegNetwork

Targets (10):
- Bmal1 (basic helix-loop-helix ARNT like 1)
- Clock (clock circadian regulator)
- Dbp (D site albumin promoter binding protein)
- Hcfc1 (host cell factor C1)
- Kmt2a (lysine (K)-specific methyltransferase 2A)
- Per2 (period circadian clock 2)
- Plod1 (procollagen-lysine, 2-oxoglutarate 5-dioxygenase 1)
- Plod2 (procollagen lysine, 2-oxoglutarate 5-dioxygenase 2)
- Plod3 (procollagen-lysine, 2-oxoglutarate 5-dioxygenase 3)
- Rbbp5 (retinoblastoma binding protein 5, histone lysine methyltransferase complex subunit)

Regulator: Mll1 (lysine (K)-specific methyltransferase 2A)
